Organism: Canis lupus familiaris
Source: Gene Ontology annotations
Aspect: biological process
Evidence codes: IBA biological aspect of ancestor; IEA electronic annotation

Genes annotated directly (1):
- DYNC1I1 (dynein cytoplasmic 1 intermediate chain 1): involved in, IBA; IEA

Genes annotated directly: involved in, IEA (5):
- KIF1B (kinesin family member 1B)
- KIF1A (kinesin family member 1A)
- DYNC1I2 (dynein cytoplasmic 1 intermediate chain 2)
- KIFBP (kinesin family binding protein)
- KIF3A (kinesin family member 3A)

Further genes annotated to more specific terms (107):
A0A8I3NQY1, A0A8I3NTK6, A0A8I3P4P5, A0A8I3S0P8, ACTR10, ACTR1A, ACTR1B, AP3B1, AP3B2, AP3D1, AP3M1, AP3M2, AP3S1, AP3S2, ARHGAP21, ARL8A, ARL8B, ARMC10, ARMCX1, ARMCX2, ARMCX3, ARMCX6, ATG5, BICD1, BICDL1,
BICDL2, BLOC1S1, BLOC1S2, BLOC1S3, BLOC1S4, BORCS5, CAMSAP3, CEP131, CILK1, CLIP3, CLN3, COPG1, COPG2, DTNBP1, DYNC1H1, DYNC2I1, DYNC2I2, DYNC2LI1, DYNLL1, DYNLT2B, FYCO1, GRK2, HAP1, HDAC6, HIF1A,
HSBP1, HSPB1, HTT, IFT122, IFT140, IFT172, IFT25, IFT27, IFT43, IFT46, IFT52, IFT54, IFT56, IFT57, IFT74, IFT81, IFT88, KIF16B, KIF17, KIF3B, KIF5B, KIFAP3, LCA5, LCA5L, LOC102153289,
LOC119869086, MAK, MGARP, MREG, NDE1, NDEL1, NEFL, PCM1, PEX14, PURA, RAB17, RAB1A, RPGR, SPAG17, SPG11, SSX2IP, STAU1, STAU2, SUN1, SUN2, SYBU, TMEM108, TMEM201, TMEM230, TRAK1,
TRAK2, TRIM46, TTC21A, TTC21B, TTC30A, WDR19, WDR35

GO term: transport along microtubule
The movement of organelles or other particles from one location in the cell to another along microtubules, driven by motor activity.
Identifier: GO:0010970
Synonyms: establishment of localization by movement along microtubule; movement along microtubule
Parent terms: is a microtubule-based movement; is a cytoskeleton-dependent intracellular transport; is a microtubule-based transport
Child terms with annotated genes: axo-dendritic transport (44); intraciliary transport (36); organelle transport along microtubule (55); protein transport along microtubule (4)
